GO term: branching involved in lymph vessel morphogenesis
Species: Bos taurus
Database: Gene Ontology annotations
Description: The process of the coordinated growth and sprouting of lymph vessels giving rise to the organized lymphatic system.
Identifier: GO:0060854
Parent terms: is a branching morphogenesis of an epithelial tube; part of lymphangiogenesis
Aspect: biological process
Evidence codes: IEA electronic annotation

Genes annotated directly (1):
- TIE1 (tyrosine kinase with immunoglobulin like and EGF like domains 1): involved in, IEA
